Organism: Homo sapiens
Source: ChEA3 tissue library, brain
Content: genes co-expressed with the factor in samples of this tissue

Co-expressed genes (300):
SLC1A3, PFN2, TCF12, PTPRZ1, HOPX, SEPTIN7, SDCBP, ITPRID2, GAD1, RAB31, ABCA1, FABP7, MAP3K1, KAT2B, DLX1, SNRPGP10, SUB1, GPM6B, MTSS1, RFTN2, SCGN, CACNB2, GABRA6, MIR9-1HG, ARHGEF6,
SRGAP2, ATP1B2, FAM171B, DIP2B, GRM4, PROX1, C3orf70, ARHGAP31, CBLN3, KLHDC8A, CORO2B, ST8SIA5, BEST3, GPD1, PCDHGC3, SLC35F1, SRGAP2C, DBI, CAMK2D, SCD5, FAT2, TIAM1, SALL3, ELOVL2, SNTG1,
DLX2, IL16, EYA4, SEMA6D, ITGB8, SLC4A4, KCND2, TSPAN5, ANGPTL1, HAT1, ZP2, QKI, SOX4, TLE2, GRIA4, GRIN2C, MTCL1, PRR35, NXPH3, MT-ND4, TRIB2, RNF180, RGS6, SLC22A31, ABLIM1,
LCN8, PAG1, ARL6IP1, COLGALT2, DGKG, DPF3, MT-CYB, SCHIP1, KCND3, ETV5, LIMA1, LRRTM3, PPP2CB, DENND5A, PHYHIPL, SP8, PMP2, ACSL3, LMAN1L, IGDCC4, FOXO3, IGSF11, NFIX, LAMP2, MEGF11,
SEMA5A, SPTB, NACC2, SRGAP2B, SEZ6L, GRID2, MOXD1, CLDND1, PDGFRA, UBL3, CAMKK2, CLVS2, CHN2, SOX9, HNMT, TCF4, CHGB, PON2, MLC1, TRIM9, MEGF9, NPY, GNG13, C6orf62, SLC15A2,
MT-CO1, NPTX1, PPFIA4, USP32P2, MAML2, GPR158, LIFR, PRKCA, CRB1, GABRD, RAB18, TENM1, TNXB, SEMA3G, DAB2IP, CLU, ADAM9, EPB41L3, LMO2, SHISA8, KLF9, SPRY2, MT-ND2, JMJD1C, PJA2,
GAS7, RAB37, SPOCK2, SOS2, SPOCK1, ROBO2, BCL6, WSCD2, CRTAM, KCNK9, MTCL2, TSPAN9, NDP, TPCN1, DTNA, COL27A1, RASSF2, ADAMTS3, MDGA1, NRIP2, LHFPL3, ALS2, ACTN2, GAB1, PKD1,
S100B, DAO, NLGN3, ADAM22, AVPR2, TMBIM6, FAM131B, TMEM151B, SH3GL2, PVALB, LRP4, SNRK, ZIC4, SLC6A1, SRI, CBX7, STIM2, ALDOC, TUBB4A, ZCCHC24, SEL1L3, SOX6, PIK3CB, CPNE8, SPHKAP,
MTSS2, ATP6V1G2, ZIC1, GTF2IP4, CALN1, SCN4B, RAB3IP, PTN, ATP1A1, SCRN1, CDK6, MCF2L, ZBTB4, SPAG9, CD164, IL6ST, SLC6A11, SPIRE1, KITLG, NIPAL3, SLC10A4, KCNJ10, PLK5, AP002530.2, DLX5,
BCHE, ARHGEF3, GABBR1, ATOSA, KCTD2, USP32P3, DDX3X, KCNC1, RAP2A, NR1D2, IQSEC3, DLX6, NR3C1, ITM2B, PTK2B, ABTB1, ALDH9A1, ARHGAP12, SH3BGRL, NOVA1, GRAMD1B, CDKN1B, PSD3, PER3, PARP9,
ITPKB, CALB1, SYT2, TEF, UBASH3B, GLCCI1, NDRG4, PRUNE2, PLCXD3, CHD9, PPP1CB, SCARB2, ITGAV, LANCL1, BHLHE41, BCAN, RGS11, RNF112, SLAIN1, BAALC, KRT31, ZNF436, PEA15, DOC2B, SLC44A1,
GRM1, ABCD2, FBXL3, ADD3, GATM, AMER2, ALOX5, MT-ATP6, SPATA6, CPLX2, PCP2, CHRD, HTR5A, SLC12A5, TNC, ZHX3, RRAGD, MARCKS, MYORG, ZBTB18, FXYD6, RNF13, LRRN3, ZNF704, MAPK8IP3

Transcription factor: ETV1 (ETS variant transcription factor 1)
